Organism: Homo sapiens
Source: Harmonizome dataset GeneRIF Biological Term Annotations
Set type: biological term
Association: gene-biological term associations from literature-supported statements describing functions of genes
Measurement: association by literature curation

Genes (9):
- TP73 (tumor protein p73)
- AHR (aryl hydrocarbon receptor)
- MIF (macrophage migration inhibitory factor)
- CTSL (cathepsin L)
- ESCO2 (establishment of sister chromatid cohesion N-acetyltransferase 2)
- TP53 (tumor protein p53)
- ZNF143 (zinc finger protein 143)
- G2E3 (G2/M-phase specific E3 ubiquitin protein ligase)
- NUP98 (nucleoporin 98 and 96 precursor)

Set: phasespecific
